Organism: Xenopus tropicalis
Source: Gene Ontology annotations
Aspect: biological process
Evidence codes: ISS sequence or structural similarity

Genes annotated directly (1):
- stk10 (serine/threonine kinase 10): acts upstream of or within, ISS

Further genes annotated to more specific terms (6):
- oxsr1 (oxidative stress responsive kinase 1)
- madcam1 (mucosal vascular addressin cell adhesion molecule 1)
- stk39 (serine/threonine kinase 39)
- dock8 (dedicator of cytokinesis 8)
- spns2 (spinster homolog 2)
- tnfrsf14 (TNF receptor superfamily member 14)

GO term: regulation of lymphocyte migration
Any process that modulates the frequency, rate or extent of lymphocyte migration.
Identifier: GO:2000401
Parent terms: is a regulation of mononuclear cell migration
Regulates: regulates lymphocyte migration
Child terms with annotated genes: regulation of lymphocyte chemotaxis (2); positive regulation of lymphocyte migration (5); regulation of T cell migration (5)
